Organism: Homo sapiens
Source: DisGeNET, all sources
Class: Neoplastic Process

Score 0.1 to 0.3 (1):
ALK

Score below 0.1, mostly text-mined (18):
- TNFRSF8 (TNF receptor superfamily member 8)
- CD274 (CD274 molecule)
- ACVRL1 (activin A receptor like type 1)
- CDKN1A (cyclin dependent kinase inhibitor 1A)
- CDKN1B (cyclin dependent kinase inhibitor 1B)
- IGH (immunoglobulin heavy locus)
- MYC (MYC proto-oncogene, bHLH transcription factor)
- NPM1 (nucleophosmin 1)
- SLPI (secretory leukocyte peptidase inhibitor)
- SOAT1 (sterol O-acyltransferase 1)
- TP53 (tumor protein p53)
- NAPSA (napsin A aspartic peptidase)
- CIB1 (calcium and integrin binding 1)
- GNLY (granulysin)
- CHP1 (calcineurin like EF-hand protein 1)
- DUSP22 (dual specificity phosphatase 22)
- SLC12A9 (solute carrier family 12 member 9)
- RHOV (ras homolog family member V)

Disease: Systemic Anaplastic Large Cell Lymphoma
UMLS: C1336548
